Set: PMC9770089-fgene-13-1051269.pdf-1-TCF7L1 TCF7L1
Species: Homo sapiens
Database: Enrichr library Rummagene transcription factors
Study: PMC9770089
Set type: gene sets mined from supplementary tables of open-access papers
Resource: https://rummagene.com/

Genes (11):
BCL11A, CRYAB, EPHB1, MELTF, MOB3B, RGMA, SMO, SOX8, ST8SIA1, TTYH1, VGLL1
